Didelphis marsupialis: curated Gene Ontology annotations
Source: UniProt-GOA
Evidence codes: ISS sequence or structural similarity

mitochondrial inner membrane (cellular component, GO:0005743)
- MT-CYB (Cytochrome b): located in, ISS
